Organism: Homo sapiens
Source: Harmonizome dataset GO Biological Process Annotations 2023
Set type: biological process
Association: gene-biological process associations from curated gene annotations
Measurement: association by literature curation

Genes (30):
ANKFN1, CDK5RAP2, CENPA, DCTN1, DYNLT1, ENKD1, FBXW11, GJA1, GPSM1, GPSM2, HDAC3, HTT, INSC, ITGB1, KAT5, MAD2L1, MAPRE1, MISP, NDC80, NDE1, NDEL1, NSFL1C, NUMA1, PAFAH1B1, PKHD1,
PLK1, SAPCD2, SPDL1, UBXN2B, ZW10

Set: establishment of mitotic spindle orientation
A cell cycle process that sets the alignment of mitotic spindle relative to other cellular structures. (Gene Ontology, GO_0000132)
Link: http://amigo.geneontology.org/amigo/term/GO_0000132
